# menadiol geranylgeranyltransferase activity

Organism: Homo sapiens
Source: Gene Ontology annotations
Aspect: molecular function
Evidence codes: IDA direct assay; IEA electronic annotation

Catalysis of the reaction: menadiol + (2E,6E,10E)-geranylgeranyl diphosphate = menaquinol-4 + diphosphate.

Genes annotated directly (1):
- UBIAD1 (UbiA prenyltransferase domain containing 1): enables, IDA PMID:20953171; IEA

Identifier: GO:0120566
Parent terms: is a prenyltransferase activity
